# B cell, Uterus

Organism: Mus musculus
Source: CellMarker 2.0
Tissue: Uterus
Condition: normal

Marker genes (3):
- Cd79a (CD79A antigen (immunoglobulin-associated alpha)): experiment (PMID 35123575)
- Ms4a1 (membrane-spanning 4-domains, subfamily A, member 1): experiment (PMID 35123575)
- Ptprc (protein tyrosine phosphatase receptor type C): experiment (PMID 35123575)

Cell Ontology: CL:0000236
Papers: Single-cell analysis of mouse uterus at the invasion phase of embryo implantation. Cell & bioscience 2022 (PMID 35123575)
